GO term: protein import into mitochondrial intermembrane space
Species: Macaca mulatta
Database: Gene Ontology annotations
Description: The import of proteins from the cytosol across the outer mitochondrial membrane into the intermembrane space.
Identifier: GO:0045041
Synonyms: mitochondrial intermembrane space protein import; protein import into mitochondrial IMS; protein transport into mitochondrial IMS; protein transport into mitochondrial intermembrane space
Parent terms: is a mitochondrial protein import pathway
Child terms with annotated genes: protein import into the intermembrane space via the disulfide relay system (2)
Aspect: biological process
Evidence codes: IBA biological aspect of ancestor; IEA electronic annotation

Genes annotated directly (6):
- CCS (copper chaperone for superoxide dismutase): involved in, IEA
- CHCHD4 (coiled-coil-helix-coiled-coil-helix domain containing 4): involved in, IEA
- HSPD1 (heat shock protein family D (Hsp60) member 1): involved in, IBA
- AIFM1 (apoptosis inducing factor mitochondria associated 1): involved in, IEA
- LOC693438 (heat shock 60kDa protein 1 (chaperonin)-like): involved in, IBA
- F7H9E3: involved in, IBA; IEA

Further genes annotated to more specific terms (1):
GFER
